SOX12 (SRY-box transcription factor 12)
Homo sapiens, ChEA3 tissue library, heart

Content: genes co-expressed with the factor in samples of this tissue

Co-expressed genes (300):
PAK4, SLC25A6, FAM171A2, PRR5, COL18A1, EFNB3, LRFN1, MIR1915HG, ZBTB12, KHSRP, CPXM1, ARHGAP39, CPSF1, NAT14, MDFI, SLC25A5, ITM2C, IRF2BPL, WDR6, B4GALNT4, DKKL1, PRMT6, ZNF512B, MDK, LRRC61,
MARK4, FOXP4, SMO, PBX2, CRTC1, PRXL2B, FBXO46, NELFA, TTYH3, QPRT, ASPNAT, TCF3, SMARCB1, OGDHL, SYNGAP1, NYNRIN, FGD1, NISCH, NME4, LLGL1, PTOV1, SF3A2, SEPTIN9, NUP62, CUL7,
FAM171A1, MAGEF1, PAFAH1B3, FANCE, RABL6, MGAT3, DEAF1, ERF, MARCKSL1, EFNA2, CYTH2, RPL18, MATCAP1, ZNF74, EHMT2, IGF2BP2, TGIF2, RPL29, MMP15, LLGL2, GATA5, PJA1, MAGEL2, REC8, TRIM28,
GPR173, TMEM132A, MEX3A, RAVER1, ZFPM1, SREBF2, RNF44, DHRS13, PIAS4, CADM4, H2AX, ZNF48, TYMS, PCED1A, SPSB4, VARS2, ERBB2, TSPYL3, TEAD3, PABPN1, MAGED2, CDH3, STRN4, ZNF467, DOT1L,
LRRC41, PLD3, BEX1, RBM15B, RADIL, PFKP, TMEM9, RTKN, DBN1, CCAR2, EMILIN2, NT5C3B, LMNB2, USP22, LIG1, PAGR1, KCTD15, SLC26A11, RTL5, EPHB3, SCRIB, SLC29A4, USP11, MVB12A, FSCN1,
MYCN, PNMA8A, HNRNPA0, FZD2, ZNF618, DNMT3A, KIRREL2, PGAP6, LINGO1, PRRC2A, TRIM24, CHTF18, PTMS, TRAF7, PHF13, CDC42BPG, COL26A1, RCOR2, STRA6, EDC3, BMP7, LRRC75B, DCAF7, HCN4, DHDH,
SSBP4, HNRNPUL1, AMHR2, ADAM11, CTB-60B18.23, SPATC1L, CTXN1, CUTA, AGAP3, FBXO17, HEPH, KNDC1, SMARCA4, GATA4, UNC5CL, GYG2, FZD9, PRKAR1B, PIK3R2, PBX4, DMRTC1B, FOXRED2, POLDIP3, MLLT1, ARMCX6,
RPL10A, PEMT, SMTNL2, ATXN7L3, XKR8, IFT140, KDM5C, ADGRB2, PYGO2, PHRF1, CBX8, E2F1, QARS, ZNF775, HMGN1, ZNF496, EFNA4, ZFP36L1, NT5DC2, MEX3D, OPRL1, TRH, NIPSNAP1, SPPL3, RPL18A,
KIF26B, C20orf96, PI4KAP2, CACNA1G, AGRN, NDN, BCAR1, AL034550.1, AKAP17A, IGSF3, CACNA1H, NINL, SAE1, HAND2, WDR18, COX6A1, APBA2, MTG1, NTF4, MVB12B, COL9A3, PNMA1, PCDHB2, KIFC1, UBA1,
CHERP, ADAMTS13, MLST8, CMTM3, TMEM51, CCDC8, MACROH2A2, PRRT4, AHDC1, CIC, EIF4EBP1, RPS2, INTS1, NECTIN2, CABIN1, HDAC2, NONO, CDCA4, FXYD6, SCAF1, ZC3H3, HEY2, MAGED4B, FBXL19, FAM32A,
PLAC1, H1-10, ZMYM3, CAMSAP3, SDK1, RGS12, WNT11, PARD6G, DDR1, AP2A2, MYRF, HDGF, C16orf96, FAAP100, CNTROB, ASXL1, SLC2A1, ASGR1, PGLS, PGAM1, SSRP1, COL4A5, GALE, ANXA6, PCGF2,
PCDHA10, BMF, NYAP1, EZR, LDB1, CBARP, FBXW9, SHC2, ADAMTS19, IRX4, CFDP1, SAMD1, NUP210, RARA, GREP1, FOXO6, RHOT2, TNNI1, ARMCX2, TEDC1, PSD, TEDC2, RASSF5, DNAJC6, DPF1
